RP11-589P10.7
Homo sapiens, miEAA, NPInter mature

microRNAs (26):
hsa-miR-323a-3p hsa-miR-31-5p hsa-miR-5590-3p hsa-miR-216a-3p hsa-miR-3184-3p hsa-miR-543 hsa-miR-4644 hsa-miR-500b-5p hsa-miR-214-5p hsa-miR-185-3p hsa-miR-1224-3p hsa-miR-152-3p hsa-miR-874-3p hsa-miR-376c-3p hsa-miR-4306 hsa-miR-370-3p hsa-miR-372-3p hsa-miR-423-5p hsa-miR-877-3p hsa-miR-520f-3p hsa-miR-296-3p hsa-miR-142-3p hsa-miR-205-5p hsa-miR-149-3p hsa-miR-7-2-3p
hsa-miR-488-3p
